# NRL (neural retina leucine zipper)

Organism: Homo sapiens
Source: TransmiR v3, ChIP-seq

Level 1: binding at a predicted promoter (93):
hsa-mir-10393, hsa-mir-10396a, hsa-mir-10397, hsa-mir-1179, hsa-mir-1183, hsa-mir-12115, hsa-mir-12119, hsa-mir-12122, hsa-mir-12130, hsa-mir-12136, hsa-mir-1227, hsa-mir-1248, hsa-mir-1271, hsa-mir-128-1, hsa-mir-1289-1, hsa-mir-1301, hsa-mir-1302-10, hsa-mir-1302-3, hsa-mir-1302-9, hsa-mir-153-1, hsa-mir-1538, hsa-mir-1914, hsa-mir-197, hsa-mir-21, hsa-mir-23b,
hsa-mir-24-1, hsa-mir-2467, hsa-mir-26a-1, hsa-mir-27b, hsa-mir-3126, hsa-mir-3180-3, hsa-mir-3184, hsa-mir-335, hsa-mir-3648-2, hsa-mir-3650, hsa-mir-3677, hsa-mir-3680-2, hsa-mir-3691, hsa-mir-3908, hsa-mir-3912, hsa-mir-3913-1, hsa-mir-3913-2, hsa-mir-3921, hsa-mir-4440, hsa-mir-4441, hsa-mir-4477a, hsa-mir-4485, hsa-mir-4520-2, hsa-mir-4522, hsa-mir-4659a,
hsa-mir-4660, hsa-mir-4678, hsa-mir-4687, hsa-mir-4706, hsa-mir-4716, hsa-mir-4728, hsa-mir-4741, hsa-mir-4751, hsa-mir-4757, hsa-mir-4785, hsa-mir-4793, hsa-mir-4796, hsa-mir-486-1, hsa-mir-5189, hsa-mir-548b, hsa-mir-548e, hsa-mir-548f-3, hsa-mir-559, hsa-mir-564, hsa-mir-568, hsa-mir-5687, hsa-mir-5696, hsa-mir-5704, hsa-mir-6073, hsa-mir-6081,
hsa-mir-617, hsa-mir-618, hsa-mir-639, hsa-mir-647, hsa-mir-6505, hsa-mir-6529, hsa-mir-6770-3, hsa-mir-6789, hsa-mir-6835, hsa-mir-6859-2, hsa-mir-7-1, hsa-mir-7-2, hsa-mir-7-3, hsa-mir-7703, hsa-mir-8075, hsa-mir-8076, hsa-mir-8078, hsa-mir-940

Level 2: binding at a promoter supported by high-throughput data (203):
hsa-let-7i hsa-mir-101-2 hsa-mir-103a-2 hsa-mir-1226 hsa-mir-1236 hsa-mir-1253 hsa-mir-1273d hsa-mir-1278 hsa-mir-1285-1 hsa-mir-1287 hsa-mir-1291 hsa-mir-1292 hsa-mir-1302-4 hsa-mir-1307 hsa-mir-1322 hsa-mir-1343 hsa-mir-146a hsa-mir-1539 hsa-mir-1825 hsa-mir-2110 hsa-mir-2277 hsa-mir-2278 hsa-mir-2909 hsa-mir-3064 hsa-mir-30b
hsa-mir-30c-1 hsa-mir-30d hsa-mir-30e hsa-mir-3115 hsa-mir-3121 hsa-mir-3122 hsa-mir-3128 hsa-mir-3130-2 hsa-mir-3132 hsa-mir-3136 hsa-mir-3142 hsa-mir-3146 hsa-mir-3150a hsa-mir-3153 hsa-mir-3157 hsa-mir-3163 hsa-mir-3170 hsa-mir-3192 hsa-mir-3193 hsa-mir-320a hsa-mir-340 hsa-mir-3605 hsa-mir-3607 hsa-mir-3614 hsa-mir-3646
hsa-mir-3651 hsa-mir-3654 hsa-mir-3662 hsa-mir-3680-1 hsa-mir-378g hsa-mir-378j hsa-mir-3909 hsa-mir-3916 hsa-mir-3936 hsa-mir-3939 hsa-mir-3942 hsa-mir-423 hsa-mir-4263 hsa-mir-4295 hsa-mir-4434 hsa-mir-4438 hsa-mir-4448 hsa-mir-4470 hsa-mir-4498 hsa-mir-4503 hsa-mir-4504 hsa-mir-4512 hsa-mir-4515 hsa-mir-4519 hsa-mir-4633
hsa-mir-4639 hsa-mir-4642 hsa-mir-4644 hsa-mir-4651 hsa-mir-4657 hsa-mir-4663 hsa-mir-4707 hsa-mir-4720 hsa-mir-4721 hsa-mir-4723 hsa-mir-4727 hsa-mir-4730 hsa-mir-4738 hsa-mir-4742 hsa-mir-4744 hsa-mir-4765 hsa-mir-4771-2 hsa-mir-4774 hsa-mir-4779 hsa-mir-4781 hsa-mir-4782 hsa-mir-4786 hsa-mir-4795 hsa-mir-4804 hsa-mir-484
hsa-mir-491 hsa-mir-499a hsa-mir-5000 hsa-mir-5001 hsa-mir-5006 hsa-mir-5009 hsa-mir-5010 hsa-mir-5047 hsa-mir-5089 hsa-mir-5091 hsa-mir-5094 hsa-mir-544b hsa-mir-548ar hsa-mir-548at hsa-mir-548aw hsa-mir-548bb hsa-mir-548d-1 hsa-mir-548l hsa-mir-548o-2 hsa-mir-550a-1 hsa-mir-550a-2 hsa-mir-551b hsa-mir-553 hsa-mir-554 hsa-mir-558
hsa-mir-5582 hsa-mir-5585 hsa-mir-5588 hsa-mir-562 hsa-mir-567 hsa-mir-5697 hsa-mir-5706 hsa-mir-578 hsa-mir-579 hsa-mir-580 hsa-mir-586 hsa-mir-588 hsa-mir-591 hsa-mir-597 hsa-mir-6070 hsa-mir-6079 hsa-mir-609 hsa-mir-6125 hsa-mir-6133 hsa-mir-624 hsa-mir-625 hsa-mir-626 hsa-mir-627 hsa-mir-628 hsa-mir-630
hsa-mir-632 hsa-mir-635 hsa-mir-636 hsa-mir-640 hsa-mir-643 hsa-mir-644a hsa-mir-6506 hsa-mir-6512 hsa-mir-6514 hsa-mir-6516 hsa-mir-664a hsa-mir-664b hsa-mir-6728 hsa-mir-6733 hsa-mir-6734 hsa-mir-6735 hsa-mir-6741 hsa-mir-6748 hsa-mir-6752 hsa-mir-6755 hsa-mir-6759 hsa-mir-6766 hsa-mir-6780a hsa-mir-6781 hsa-mir-6783
hsa-mir-6785 hsa-mir-6801 hsa-mir-6806 hsa-mir-6812 hsa-mir-6817 hsa-mir-6839 hsa-mir-6840 hsa-mir-6843 hsa-mir-6844 hsa-mir-6852 hsa-mir-6853 hsa-mir-6859-3 hsa-mir-6862-1 hsa-mir-6862-2 hsa-mir-6866 hsa-mir-6868 hsa-mir-7106 hsa-mir-7109 hsa-mir-7110 hsa-mir-7111 hsa-mir-744 hsa-mir-761 hsa-mir-762 hsa-mir-7851 hsa-mir-8055
hsa-mir-877 hsa-mir-933 hsa-mir-943
